Organism: Rattus norvegicus
Source: Rat Genome Database disease ontology annotations
Evidence codes: ISO sequence orthology

Genes annotated directly (2):
- Nefh (neurofilament heavy chain): treatment, ISO PMID:31313506
- Nefl (neurofilament light chain): treatment, ISO PMID:31313506

Disease: Anti-N-Methyl-D-Aspartate Receptor Encephalitis
Disorder characterized by symptoms of CATATONIA; HYPOVENTILATION; DYSKINESIAS; ENCEPHALITIS; and SEIZURES followed by a reduced CONSCIOUSNESS. It is often followed by a viral-like prodrome. Many cases are self-limiting and respond well to IMMUNOMODULATORY THERAPIES against the NMDA RECEPTORS antibodies.
Identifier: DOID:9003034
Synonyms: Anti-NMDA Receptor Encephalitides; Anti NMDA Receptor Encephalitis; Anti-NMDAR Encephalitides; Anti NMDAR Encephalitis; Anti-N-Methyl-D-Aspartate Receptor Encephalitides; Non paraneoplastic Anti NMDA Receptor Encephalitis
Parent terms: is a autoimmune disease of the nervous system; is a Nervous System Paraneoplastic Syndromes; is a encephalitis
